# UDP-glucosyltransferase activity

Organism: Arabidopsis thaliana
Source: Gene Ontology annotations
Aspect: molecular function
Evidence codes: IBA biological aspect of ancestor; IDA direct assay; IEA electronic annotation; IMP mutant phenotype; ISS sequence or structural similarity; TAS traceable author statement

Catalysis of the transfer of a glucosyl group from UDP-glucose to an acceptor molecule.

Genes annotated directly (28):
- AT4G14090 (UDP-Glycosyltransferase superfamily protein): enables, IDA PMID:15807784
- AT5G03490 (UDP-Glycosyltransferase superfamily protein): enables, IDA PMID:11641410; IBA; IEA
- AT5G05900 (UDP-Glycosyltransferase superfamily protein): enables, IDA PMID:37349988; IEA
- AT5G54010 (UDP-Glycosyltransferase superfamily protein): enables, IDA PMID:24916675; IEA; IBA
- EPC1 (Nucleotide-diphospho-sugar transferases superfamily protein): enables, ISS PMID:16045474
- GT72B1 (UDP-Glycosyltransferase superfamily protein): enables, IDA PMID:11641410; IMP PMID:15860014; IDA PMID:39475540
- HEXO2 (beta-hexosaminidase 2): enables, IDA PMID:11641410
- UGT71B1 (UDP-glucosyl transferase 71B1): enables, IDA PMID:11641410; IEA
- UGT71C1 (UDP-glucosyl transferase 71C1): enables, IDA PMID:11641410; IEA
- UGT71C4 (UDP-glucosyl transferase 71C4): enables, IDA PMID:11641410; IEA
- UGT73B2 (UDP-glucosyltransferase 73B2): enables, IDA PMID:14697269; IDA PMID:18702669; IEA
- UGT73B3 (UDP-glucosyl transferase 73B3): enables, IDA PMID:11641410; IEA
- UGT73B4 (UDP-glycosyltransferase 73B4): enables, IDA PMID:11641410; IDA PMID:18702669; IEA
- UGT73B5 (UDP-glucosyl transferase 73B5): enables, IDA PMID:18702669; IEA
- UGT73C1 (UDP-glucosyl transferase 73C1): enables, IDA PMID:18702669; IBA
- UGT73C6 (UDP-glucosyl transferase 73C6): enables, IDA PMID:12900416; IBA
- UGT73C7 (UDP-glucosyl transferase 73C7): enables, IDA PMID:33866633; IBA
- UGT74E2 (Uridine diphosphate glycosyltransferase 74E2): enables, IDA PMID:18702669; IEA
- UGT74F1 (UDP-glycosyltransferase 74 F1): enables, IDA PMID:11641410; IEA
- UGT74F2 (UDP-glucosyltransferase 74F2): enables, IDA PMID:11641410; TAS PMID:16307367; IEA
- UGT75B1 (UDP-glucosyltransferase 75B1): enables, IDA PMID:11641410; TAS PMID:16307367; IDA PMID:18702669; IEA
- UGT75B2 (UDP-glucosyl transferase 75B2): enables, IDA PMID:11641410; IEA; ISS PMID:11283335
- UGT76B1 (UDP-Glycosyltransferase superfamily protein): enables, IDA; IEA
- UGT78D2 (UDP-glucosyl transferase 78D2): enables, IDA PMID:11641410
- UGT84A1 (UDP-Glycosyltransferase superfamily protein): enables, IDA PMID:11641410
- UGT84B1 (UDP-glucosyl transferase 84B1): enables, IDA PMID:32868079
- UGT89B1 (UDP-glucosyl transferase 89B1): enables, IDA PMID:11641410; IBA; IEA
- URH2 (uridine-ribohydrolase 2): enables, IDA PMID:11641410

Genes annotated directly: enables, IEA (23):
AT1G05675 AT2G29710 AT2G31790 AT3G21790 AT3G55710 AT4G15260 AT4G15270 AT5G05880 AT5G05890 HYR1 IAGLU UGT71B5 UGT71B6 UGT71B8 UGT71C2 UGT71C3 UGT71C5 UGT71D1 UGT73B1 UGT74B1 UGT74D1 UGT76C1 UGT76C2

Genes annotated directly: enables, IBA (16):
- UGT87A2 (UDP-Glycosyltransferase superfamily protein)
- AT5G12890 (UDP-Glycosyltransferase superfamily protein)
- AT3G02100 (UDP-Glycosyltransferase superfamily protein)
- AT2G28080 (UDP-Glycosyltransferase superfamily protein)
- AT2G30150 (UDP-Glycosyltransferase superfamily protein)
- AT2G36780 (UDP-Glycosyltransferase superfamily protein)
- AT1G10400 (UDP-Glycosyltransferase superfamily protein)
- AT1G51210 (UDP-Glycosyltransferase superfamily protein)
- AT2G16890 (UDP-Glycosyltransferase superfamily protein)
- UGT73D1 (UDP-glucosyl transferase 73D1)
- DOGT1 (don-glucosyltransferase 1)
- AT3G22250 (UDP-Glycosyltransferase superfamily protein)
- AT1G06000 (UDP-Glycosyltransferase superfamily protein)
- AT2G36970 (UDP-Glycosyltransferase superfamily protein)
- AT2G36770 (UDP-Glycosyltransferase superfamily protein)
- UGT73C2 (UDP-glucosyl transferase 73C2)

Genes annotated directly: enables, IEA; IBA (14):
AT1G64920 AT2G22930 AT4G09500 AT2G22590 AT1G50580 UGT88A1 AT5G53990 AT4G27560 AT5G65550 AT4G27570 AT3G29630 AT1G64910 AT5G49690 UF3GT

Further genes annotated to more specific terms (98):
- UGT85A2 (UDP-glucosyl transferase 85A2)
- CESA10 (cellulose synthase A catalytic subunit 3 UDP-forming-like protein)
- UGT85A4 (UDP-glucosyl transferase 85A4)
- AT5G38010 (UDP-Glycosyltransferase superfamily protein)
- CSLD2 (cellulose-synthase like D2)
- GSL12 (glucan synthase-like 12)
- UGT76E12 (UDP-glucosyl transferase 76E12)
- UGT76E2 (UDP-glucosyl transferase 76E2)
- IRX1 (cellulose synthase family protein)
- AT3G46680 (UDP-Glycosyltransferase superfamily protein)
- CALS5 (callose synthase 5)
- CALS1 (callose synthase 1)
- IRX3 (Cellulose synthase family protein)
- CESA6 (cellulose synthase 6)
- GSL09 (glucan synthase-like 9)
- CSLB02 (cellulose synthase-like B)
- UGT85A5 (UDP-glucosyl transferase 85A5)
- UGT84A3 (UDP-Glycosyltransferase superfamily protein)
- SUS1 (sucrose synthase 1)
- SPS1F (sucrose phosphate synthase 1F)
- CESA5 (cellulose synthase 5)
- UGT72E2 (UDP-Glycosyltransferase superfamily protein)
- SUS4 (sucrose synthase 4)
- CSLG3 (cellulose synthase like G3)
- GBSS1 (UDP-Glycosyltransferase superfamily protein)
- CSLD5 (cellulose synthase-like D5)
- UGT84B2 (UDP-glucosyl transferase 84B2)
- AT5G17040 (UDP-Glycosyltransferase superfamily protein)
- AT2G19880 (Nucleotide-diphospho-sugar transferases superfamily protein)
- EBS1 (EMS-MUTAGENIZED BRI1 SUPPRESSOR 1)
- CSLB04 (cellulose synthase-like B4)
- UGT78D3 (UDP-glucosyl transferase 78D3)
- CSLD4 (cellulose synthase like D4)
- GSL03 (glucan synthase-like 3)
- UGT78D1 (UDP-glucosyl transferase 78D1)
- CSLB03 (cellulose synthase-like B3)
- GSL1 (glucan synthase-like 1)
- ATTPS6 (UDP-Glycosyltransferase / trehalose-phosphatase family protein)
- CSLG2 (cellulose synthase like G2)
- SPS2F (sucrose phosphate synthase 2F)
- UGT85A7 (UDP-glucosyl transferase 85A7)
- UGT72E1 (UDP-glucosyl transferase 72E1)
- SUS3 (sucrose synthase 3)
- GSL05 (glucan synthase-like 5)
- UGT72B3 (UDP-glucosyl transferase 72B3)
- GSL10 (glucan synthase-like 10)
- UGT76E11 (UDP-glucosyl transferase 76E11)
- GSL8 (glucan synthase-like 8)
- AT4G36770 (UDP-Glycosyltransferase superfamily protein)
- RGP1 (reversibly glycosylated polypeptide 1)
- TPS1 (trehalose-6-phosphate synthase)
- TPS2 (trehalose-6-phosphate synthase)
- UGT80B1 (UDP-Glycosyltransferase superfamily protein)
- SS3
- UGT72E3 (UDP-Glycosyltransferase superfamily protein)
- SUS6 (sucrose synthase 6)
- UGT76D1 (UDP-glucosyl transferase 76D1)
- CESA2 (cellulose synthase A2)
- CSLG1 (cellulose synthase like G1)
- ATCSLB05 (Cellulose synthase family protein)
- AT3G46690 (UDP-Glycosyltransferase superfamily protein)
- VTC2 (GDP-L-galactose phosphorylase 1)
- SS1 (Glycogen/starch synthases, ADP-glucose type)
- UGT85A3 (UDP-glucosyl transferase 85A3)
- AT3G55700 (UDP-Glycosyltransferase superfamily protein)
- ATSPS4F (Sucrose-phosphate synthase family protein)
- CSLB01 (cellulose synthase-like B1)
- CSLE1 (cellulose synthase like E1)
- SGT (UDP-Glycosyltransferase superfamily protein)
- UGT76E1 (UDP-glucosyl transferase 76E1)
- CSLD3 (cellulose synthase-like D3)
- SPS3F (sucrose phosphate synthase 3F)
- AT5G37950 (UDP-Glycosyltransferase superfamily protein)
- SS2
- CESA1 (cellulose synthase 1)
- TPS3 (trehalose-phosphatase/synthase 3)
- CESA4 (cellulose synthase A4)
- UGT84A2 (UDP-Glycosyltransferase superfamily protein)
- SUS2
- AT3G46720 (UDP-Glycosyltransferase superfamily protein)
- TPS4 (trehalose-6-phosphatase synthase S4)
- GSL11 (glucan synthase-like 11)
- AT3G46650 (UDP-Glycosyltransferase superfamily protein)
- CEV1 (Cellulose synthase family protein)
- VTC5 (GDP-L-galactose phosphorylase VITAMIN C DEFECTIVE 5 (VTC5))
- UGT85A1 (UDP-Glycosyltransferase superfamily protein)
- AT2G39630 (Nucleotide-diphospho-sugar transferases superfamily protein)
- CalS7 (glucan synthase-like 7)
- AT5G38040 (UDP-Glycosyltransferase superfamily protein)
- UGT84A4 (UDP-Glycosyltransferase superfamily protein)
- SS4 (starch synthase 4)
- GSL04 (glucan synthase-like 4)
- CESA9 (cellulose synthase A9)
- SUS5 (sucrose synthase 5)
- AT3G46700 (UDP-Glycosyltransferase superfamily protein)
- CSLB06 (cellulose synthase-like B6)
- CSLD6 (cellulose synthase-like D6)
- CSLD1 (cellulose synthase-like D1)

Identifier: GO:0035251
Parent terms: is a UDP-glycosyltransferase activity; is a glucosyltransferase activity
Child terms with annotated genes: alpha,alpha-trehalose-phosphate synthase (UDP-forming) activity (5); 1,3-beta-D-glucan synthase activity (12); UDP-glucose:glycoprotein glucosyltransferase activity (1); alpha-1,4-glucan glucosyltransferase (UDP-glucose donor) activity (5); dolichyl-phosphate beta-glucosyltransferase activity (1); ceramide glucosyltransferase activity (1); abscisic acid glucosyltransferase activity (1); sucrose synthase activity (6); cellulose synthase (UDP-forming) activity (27); sterol 3-beta-glucosyltransferase activity (2); sucrose-phosphate synthase activity (4); coniferyl-alcohol glucosyltransferase activity (3); anthocyanidin 3-O-glucosyltransferase activity (1); indole-3-acetate beta-glucosyltransferase activity (3); hydroxycinnamate 4-beta-glucosyltransferase activity (5); thiohydroximate beta-D-glucosyltransferase activity (1); cytokinin 7-beta-glucosyltransferase activity (2); flavonol 3-O-glucosyltransferase activity (11); nicotinate-N-glucosyltransferase activity (2); sinapate 1-glucosyltransferase activity (4); trans-zeatin O-beta-D-glucosyltransferase activity (3); cinnamate beta-D-glucosyltransferase activity (3); cis-zeatin O-beta-D-glucosyltransferase activity (3); hydroquinone glucosyltransferase activity (1); indole-3-butyrate beta-glucosyltransferase activity (2); salicylic acid glucosyltransferase (ester-forming) activity (1); salicylic acid glucosyltransferase (glucoside-forming) activity (3); benzoic acid glucosyltransferase activity (2); UDP-glucose:4-aminobenzoate acylglucosyltransferase activity (3); anthocyanin 5-O-glucosyltransferase activity (1); quercetin 3-O-glucosyltransferase activity (71); quercetin 7-O-glucosyltransferase activity (61); quercetin 3'-O-glucosyltransferase activity (3); quercetin 4'-O-glucosyltransferase activity (8); cytokinin 9-beta-glucosyltransferase activity (2); nicotinate-O-glucosyltransferase activity (1)
